functional abnormality of the gastrointestinal tract
Homo sapiens, Harmonizome dataset HPO Gene-Disease Associations

Abnormal functionality of the gastrointestinal tract. (Human Phenotype Ontology, HP_0012719)

Link: http://compbio.charite.de/hpoweb/showterm?id=HP:0012719
Set type: phenotype
Association: gene-phenotype associations by mapping disease genes to disease phenotypes
Measurement: association by data aggregation

Genes (183):
LBR, SNAP29, MT-TW, FLNA, ECE1, NOD2, ACVRL1, MNX1, TEK, SMAD4, TYMP, GMPPA, CIITA, OPLAH, MT-TS1, SLCO2A1, AP2S1, ABCB1, IL21, WT1, TNFRSF13B, WFS1, ITGA2B, SDHA, ADAM17,
EWSR1, PDGFRA, L1CAM, RHBDF2, MLX, CTNNB1, FGG, KLLN, RBPJ, TSC2, HLA-B, JAK3, FGB, IL10RB, GTF2H5, SDHD, MLH3, NOTCH1, HLA-DPB1, MT-CO1, PTEN, GNA11, NBN, ERCC3, APOA1,
GDNF, PLOD1, WAS, IL10RA, WIPF1, SEC63, TNXB, SLC6A8, AAAS, IDS, ARHGAP31, F2, GFI1B, SDHB, CYP7B1, PRKCSH, SDHC, COG4, RET, FBLN5, DHCR7, GUCY1A1, TGFBR2, ERCC2, PTPN22,
AGGF1, TBCE, MEFV, ALDOB, TBX1, HPGD, FLVCR1, COMT, CISD2, CTLA4, ACTB, COG6, ABCC6, STAT4, RFXAP, GUCY2C, STK11, VWF, MT-ND5, MYD88, GDF2, NOTCH3, MT-CO2, MVK, PMS1,
RFXANK, GPIHBP1, MT-TL1, MT-CO3, LRRFIP2, EFEMP2, ARVCF, UFD1, MSH2, IL23R, EDNRB, MT-TS2, PSTPIP1, TET2, ENG, TNFRSF1A, PMS2, BMPR1A, KIT, TLR4, EPCAM, GP1BB, MEN1, MT-ND1, HMBS,
FOXP3, CBS, NFKBIA, RFX5, PLCG2, PDGFRB, MT-ND4, IGHM, MT-ND6, CTC1, MLH1, SKIC2, MT-TF, CFTR, MT-TQ, MPL, AICDA, DOCK6, APC, PRTN3, JAK2, SOX10, ACTA2, FAH, PIK3CA,
FERMT1, KRAS, F9, ITGB3, AKT1, GREM1, EOGT, MTRFR, IL10, CFM1, MYH9, C4A, ATP7A, EDN3, CAVIN1, COL3A1, NRTN, IL12B, HSD3B7, HPS1, LRBA, ACTG2, IRGM, POLG, MT-TH,
LYST, LRP5, HIRA, TSC1, F5, IL12RB2, MSH6, FGA
